Organism: Canis lupus familiaris
Source: Gene Ontology annotations
Aspect: biological process
Evidence codes: IEA electronic annotation

Genes annotated directly (1):
- HTT (huntingtin): involved in, IEA

GO term: positive regulation of CAMKK-AMPK signaling cascade
Any process that activates or increases the frequency, rate or extent of CAMKK-AMPK signaling cascade.
Identifier: GO:1905291
Synonyms: up regulation of CAMKK-AMPK signaling cascade; up-regulation of CAMKK-AMPK signaling cascade; upregulation of CAMKK-AMPK signaling cascade
Parent terms: is a positive regulation of calcium-mediated signaling; is a regulation of CAMKK-AMPK signaling cascade
Regulates: positively regulates CAMKK-AMPK signaling cascade
